Organism: Xenopus laevis
Source: Alliance of Genome Resources disease annotations
Evidence codes: IEA electronic annotation

Associated genes (2):
- gata1.L (GATA binding protein 1 L homeolog): implicated via orthology, IEA based on GATA1 (Hsa)
- gata1.S (GATA binding protein 1 S homeolog): implicated via orthology, IEA based on GATA1 (Hsa)

Disease: transient myeloproliferative syndrome
A myeloproliferative neoplasm characterized by leukocytosis in newborns with Down syndrome.
Identifier: DOID:0060888
Synonyms: MST; TAM; transient abnormal myelopoiesis; transient leukemia; transient leukemia of Down syndrome; transient myeloproliferative disease
Parent terms: is a Down syndrome; is a myeloproliferative neoplasm; is a Leukemoid Reaction
